Gene list: gabra3
Organism: Homo sapiens
Source: Harmonizome dataset GeneRIF Biological Term Annotations
Set type: biological term
Association: gene-biological term associations from literature-supported statements describing functions of genes
Measurement: association by literature curation
gamma-aminobutyric acid (GABA) A receptor, alpha 3. GABA is the major inhibitory neurotransmitter in the mammalian brain where it acts at GABA-A receptors, which are ligand-gated chloride channels. Chloride conductance of these channels can be modulated by agents such as benzodiazepines that bind to the GABA-A receptor. At least 16 distinct subunits of GABA-A receptors have been identified. [provided by RefSeq, Jul 2008] (NCBI Entrez Gene Database, 2556)

Genes (6):
GABBR2 GABRA2 GABRA3 GABRA6 GABRB2 GABRG2
